Organism: Rattus norvegicus
Source: Alliance of Genome Resources disease annotations
Evidence codes: IEA electronic annotation

Associated genes (1):
- Ctnnd1 (catenin delta 1): implicated via orthology, IEA based on CTNND1 (Hsa)

Disease: blepharocheilodontic syndrome 2
A blepharocheilodontic syndrome that has material basis in heterozygous mutation in the CTNND1 gene on chromosome 11q12.
Identifier: DOID:0080346
Synonyms: BCDS2; CTNND1-related condition
Parent terms: is a blepharocheilodontic syndrome
